Phenotype: chemical compound accumulation: increased (mannan)
Species: Saccharomyces cerevisiae S288C
Database: Saccharomyces Genome Database phenotype annotations
Parent terms: is a chemical compound accumulation: increased

Genes whose perturbation gives this phenotype (1):
- MOH1 (Moh1p): null, classical genetics, null mutant containing elevated levels of mannan, a cell wall polysaccharide PMID:42404825
